Organism: Homo sapiens
Source: Enrichr library Orphanet Augmented 2021
Set type: genes associated with a disease
Resource: http://www.orphadata.org/

Genes (103):
- MACC1 (MET transcriptional regulator MACC1)
- TYROBP (transmembrane immune signaling adaptor TYROBP)
- LY75 (lymphocyte antigen 75)
- GBP4 (guanylate binding protein 4)
- CEACAM6 (CEA cell adhesion molecule 6)
- STEAP4 (STEAP4 metalloreductase)
- CTSS (cathepsin S)
- GCA (grancalcin)
- TLR5 (toll like receptor 5)
- TSTD1 (thiosulfate sulfurtransferase like domain containing 1)
- FBP1 (fructose-bisphosphatase 1)
- CDC50B (cell division cycle 50 P4-ATPase accessory subunit B)
- S100A8 (S100 calcium binding protein A8)
- SYK (spleen associated tyrosine kinase)
- GIMAP8 (GTPase, IMAP family member 8)
- OAS1 (2'-5'-oligoadenylate synthetase 1)
- RPSAP48 (ribosomal protein SA pseudogene 48)
- MPZL3 (myelin protein zero like 3)
- PRRG4 (proline rich and Gla domain 4)
- NOD2 (nucleotide binding oligomerization domain containing 2)
- CCR2 (C-C motif chemokine receptor 2)
- GIMAP4 (GTPase, IMAP family member 4)
- KL (klotho)
- CCL28 (C-C motif chemokine ligand 28)
- PTPN6 (protein tyrosine phosphatase non-receptor type 6)
- GSAP (gamma-secretase activating protein)
- MNDA (myeloid cell nuclear differentiation antigen)
- DAPP1 (dual adaptor of phosphotyrosine and 3-phosphoinositides 1)
- MPEG1 (macrophage expressed 1)
- FGL2 (fibrinogen like 2)
- ILDR1 (immunoglobulin like domain containing receptor 1)
- TC2N (tandem C2 domains, nuclear)
- BANK1 (B cell scaffold protein with ankyrin repeats 1)
- ST14 (ST14 transmembrane serine protease matriptase)
- KCNJ15 (potassium inwardly rectifying channel subfamily J member 15)
- CLEC7A (C-type lectin domain containing 7A)
- GALNT3 (polypeptide N-acetylgalactosaminyltransferase 3)
- HACD4 (3-hydroxyacyl-CoA dehydratase 4)
- ARAP2 (ArfGAP with RhoGAP domain, ankyrin repeat and PH domain 2)
- PARP9 (poly(ADP-ribose) polymerase family member 9)
- ERP27 (endoplasmic reticulum protein 27)
- RSAD2 (radical S-adenosyl methionine domain containing 2)
- AOAH (acyloxyacyl hydrolase)
- TMEM45B (transmembrane protein 45B)
- PTAFR (platelet activating factor receptor)
- IL1RN (interleukin 1 receptor antagonist)
- EPSTI1 (epithelial stromal interaction 1)
- FCGR3A (Fc gamma receptor IIIa)
- S100A9 (S100 calcium binding protein A9)
- CYBB (cytochrome b-245 beta chain)
- KCNJ2 (potassium inwardly rectifying channel subfamily J member 2)
- ANKRD22 (ankyrin repeat domain 22)
- RASGEF1B (RasGEF domain family member 1B)
- TNFSF10 (TNF superfamily member 10)
- SINHCAFP3 (SINHCAF pseudogene 3)
- MS4A6A (membrane spanning 4-domains A6A)
- JAML (junction adhesion molecule like)
- F13A1 (coagulation factor XIII A chain)
- NCF4 (neutrophil cytosolic factor 4)
- RNF144B (ring finger protein 144B)
- MFSD6L (major facilitator superfamily domain containing 6 like)
- MCTP2 (multiple C2 and transmembrane domain containing 2)
- GBP1P1 (guanylate binding protein 1 pseudogene 1)
- MS4A7 (membrane spanning 4-domains A7)
- FYB1 (FYN binding protein 1)
- CRYBG1 (crystallin beta-gamma domain containing 1)
- FGF23 (fibroblast growth factor 23)
- CCDC186 (coiled-coil domain containing 186)
- CD74 (CD74 molecule)
- CASP1 (caspase 1)
- LYZ (lysozyme)
- TNFSF13B (TNF superfamily member 13b)
- ADAM28 (ADAM metallopeptidase domain 28)
- CD47 (CD47 molecule)
- RNASE6 (ribonuclease A family member 6)
- DOCK8 (dedicator of cytokinesis 8)
- CCR5 (C-C motif chemokine receptor 5)
- CCR1 (C-C motif chemokine receptor 1)
- RIPK3 (receptor interacting serine/threonine kinase 3)
- GPR160 (G protein-coupled receptor 160)
- TTC22 (tetratricopeptide repeat domain 22)
- MPZL2 (myelin protein zero like 2)
- MAP3K5 (mitogen-activated protein kinase kinase kinase 5)
- ACP3 (acid phosphatase 3)
- TLR2 (toll like receptor 2)
- ALOX5 (arachidonate 5-lipoxygenase)
- RBM47 (RNA binding motif protein 47)
- BTBD9 (BTB domain containing 9)
- SELP (selectin P)
- BLNK (B cell linker)
- IFIH1 (interferon induced with helicase C domain 1)
- MGAT4A (alpha-1,3-mannosyl-glycoprotein 4-beta-N-acetylglucosaminyltransferase A)
- DENND2D (DENN domain containing 2D)
- MX1 (MX dynamin like GTPase 1)
- IRAK3 (interleukin 1 receptor associated kinase 3)
- LCP1 (lymphocyte cytosolic protein 1)
- P2RY13 (purinergic receptor P2Y13)
- HSH2D (hematopoietic SH2 domain containing)
- SEMA4A (semaphorin 4A)
- CD86 (CD86 molecule)
- IRF8 (interferon regulatory factor 8)
- MAPK13 (mitogen-activated protein kinase 13)
- CFLAR (CASP8 and FADD like apoptosis regulator)

Gene list: Familial hyperphosphatemic tumoral calcinosis/Hyperphosphatemic hyperostosis syndrome ORPHA:306661
